microRNA set: sodium:bicarbonate symporter activity (GO:0008510)
Species: Mus musculus
Database: miEAA, GO Annotations indirect mature

microRNAs (26):
mmu-miR-466l-5p mmu-miR-3475-3p mmu-miR-153-3p mmu-miR-466d-5p mmu-miR-3473c mmu-miR-541-5p mmu-miR-124-3p mmu-miR-466k mmu-miR-24-3p mmu-miR-343 mmu-miR-1981-5p mmu-miR-5133 mmu-miR-1971 mmu-miR-758-3p mmu-miR-5114 mmu-miR-26a-5p mmu-let-7b-5p mmu-miR-15a-5p mmu-miR-324-3p mmu-miR-190a-5p mmu-miR-297a-5p mmu-miR-181a-5p mmu-miR-1894-3p mmu-miR-7b-5p mmu-miR-764-5p
mmu-miR-466i-5p
